# UTP-C complex

Organism: Macaca mulatta
Source: Gene Ontology annotations
Aspect: cellular component
Evidence codes: IBA biological aspect of ancestor

A protein complex that forms a subcomplex of the 90S preribosome. In S. cerevisiae, it is composed of Rrp7p, Utp22p, Ckb1p, Cka1p, Ckb2p and Cka2p.

Genes annotated directly (2):
- NOL6 (nucleolar protein 6): part of, IBA
- RRP7A (ribosomal RNA processing 7 homolog A): part of, IBA

Identifier: GO:0034456
Synonyms: Rrp7p-containing subcomplex of 90S preribosome
Parent terms: is a nuclear protein-containing complex; part of nucleolus; part of 90S preribosome
